# Orthostatic Hypotension

Organism: Homo sapiens
Source: Rat Genome Database disease ontology annotations
Evidence codes: EXP inferred from experiment; IAGP association of genotype and phenotype

A significant drop in BLOOD PRESSURE after assuming a standing position. Orthostatic hypotension is a finding, and defined as a 20-mm Hg decrease in systolic pressure or a 10-mm Hg decrease in diastolic pressure 3 minutes after the person has risen from supine to standing. Symptoms generally include DIZZINESS, blurred vision, and SYNCOPE.

Genes annotated directly (8):
- GNB3 (G protein subunit beta 3): susceptibility, IAGP PMID:11910300
- MT-ND2 (mitochondrially encoded NADH dehydrogenase 2): IAGP PMID:10449650
- GNAS (GNAS complex locus): susceptibility, IAGP PMID:11910300
- COL4A1 (collagen type IV alpha 1 chain): IAGP from ClinVar PMID:25741868
- VCP (valosin containing protein): IAGP from ClinVar PMID:28492532
- OPRM1 (opioid receptor mu 1): EXP from CTD PMID:2981652
- OPRD1 (opioid receptor delta 1): EXP from CTD PMID:2981652
- ABCB1 (ATP binding cassette subfamily B member 1): EXP from CTD PMID:12082591

Further genes annotated to more specific terms (3):
- CYB561 (cytochrome b561)
- DBH (dopamine beta-hydroxylase)
- HSPA5 (heat shock protein family A (Hsp70) member 5)

Identifier: DOID:9005950
Synonyms: postural hypotension
Parent terms: is a Orthostatic Intolerance; is a Hypotension
Child terms with annotated genes: dopamine beta-hydroxylase deficiency (2); Orthostatic Hypotension 2 (1)
